GO term: long-chain fatty acid biosynthetic process
Species: Sus scrofa
Database: Gene Ontology annotations
Description: The chemical reactions and pathways resulting in the formation of a long-chain fatty acid. A long-chain fatty acid has an aliphatic tail containing 13 to 22 carbons.
Identifier: GO:0042759
Synonyms: long-chain fatty acid anabolism; long-chain fatty acid biosynthesis; long-chain fatty acid formation; long-chain fatty acid synthesis
Parent terms: is a long-chain fatty acid metabolic process; is a fatty acid biosynthetic process
Child terms with annotated genes: hepoxilin biosynthetic process (4); leukotriene A4 biosynthetic process (1); lipoxin A4 biosynthetic process (3); lipoxin B4 biosynthetic process (1)
Aspect: biological process
Evidence codes: IBA biological aspect of ancestor; IEA electronic annotation

Genes annotated directly (4):
- ELOVL6 (ELOVL fatty acid elongase 6): involved in, IEA
- LTC4S (leukotriene C4 synthase): involved in, IEA
- ACSBG1 (acyl-CoA synthetase bubblegum family member 1): involved in, IBA
- ACSBG2 (acyl-CoA synthetase bubblegum family member 2): involved in, IBA

Further genes annotated to more specific terms (7):
ALOX12 ALOX12B ALOX15 ALOX15B ALOX5 ALOXE3 LOC100739163
